Structure: ABaraapaap
Species: Caenorhabditis elegans
Database: WormBase anatomy annotations
Description: embryonic cell
Identifier: WBbt:0006223
Parent terms: is a embryonic cell

Genes expressed here (3):
- hcp-3 (Histone H3-like centromeric protein hcp-3): uncertain, WBPaper00005281
- elt-6 (Transcription factor elt-6): WBPaper00040986; WBPaper00004833
- egl-18 (Putative transcription factor egl-18): WBPaper00004833

Genes expressed here: WBPaper00040986 (9):
nhr-49 lin-26 eef-1A.1 myrf-2 dhhc-10 eor-1 ceh-21 R144.3 ceh-16
